Organism: Homo sapiens
Source: ChEA3 tissue library, prostate
Content: genes co-expressed with the factor in samples of this tissue

Co-expressed genes (300):
XKR5 RP11-515E23.1 DNAJB13 FHAD1 PFN1P4 AP4B1 RP11-113D6.10 EXO5 WARS2 RP1-283E3.4 GJA5 PDZK1 FAM86B3P SLC25A34 TRABD2B PPIEL MATN1 GJA9 KB-1980E6.2 ERMAP THAP3 AP003068.18 SEC22B GFOD3P CFAP299
CH17-472G23.2 DFFB RPL23AP87 IQCC CFAP107 MST1L LRRC8B CCL16 AGBL1 BMS1P4 NMNAT1 CPT2 RHBDL2 CTD-2206N4.4 RAB42 SPAAR TMEM191C LRRC74BNL BCL2L15 CFAP144 TMEM53 C1orf50 LILRB5 GOLGA2P11 ALX3
DNAI4 STRIP1 DDX11L9 CTRC MCOLN2 LPO GPR61 CA6 TPTE2P6 RP11-570L14.1 ST8SIA5 ZYG11A SHISAL2A RHEX UBOX5 TMEM234 SYT5 MISFA ZCCHC17 KLHL27 PLA2G2C SLC16A12 AC090154.1 HPCA CH17-60O17.11
IGHVII-44-2D AAMDC SLC19A4P ANKUB1 RAD9B CENPS-CORT AC245100.1 MST1P2 MED18 SIGLEC14 MED8 NPPA INPP5B F2RL3 CD101 RP11-480I12.9 PKD2L2 DNAAF4 CTTNBP2NL SLC35G5 FGGY AC008759.1 MYCL C2orf92 PINK1
SLC16A4 RP11-586D19.1 HSPE1P8 PIGBOS1 BCORP1 RHBG PRORSD1P IL23R RP11-108M9.5 PHB1P12 BMP8A RP11-231P20.2 C1QA LDLRAD1 FAM110D CTNNBIP1 TANGO6 C16orf95 ALG14 ST7L LDLRAD2 CCDC24 MBL1P NBPF11 MOGAT3
TMEM231 FPGT-TNNI3K TSLIG1 GPN2 RP11-497H16.7 SRARP IAPP KCNG4 CCDC28B XX-CR54.1 SNX18P3 IFT38 IL2RA DYNLT4 ZNF593 RP11-84A14.6 ZNF566 ANKRD42 SPAG17 FOXD2 ZSCAN20 TSGA13 DUSP19 RP11-206L10.8 HCRTR1
ZMYND12 C1orf210 TEX46 TNNI3K SLC24A2 GRIK3 TMEM61 CATSPERB RP11-345P4.6 RP3-449O17.1 AC129778.2 CCDC18 LILRA5 KCNE3 RP11-1305N21.3 CFAP276 CTD-2349B8.1 CTC-312O10.2 ERICH3 CTD-2521M24.4 GMEB1 KIF27 CYP4Z1 JAKMIP3 CYP17A1
PLA2G2D SCIMP C1QB PLA2G2F GPX7 AKR7L C1QC LLNLF-187D8.1 RP11-98F19.1 EMBP1 DRAXIN RP11-403I13.9 Z97634.3 DIO1 PLPPR4 NKX6-2 RBMXL1 DMC1 PTPN22 TYW3 C10orf143 ARMH1 AC000095.12 TEKT2 RP1-27O5.3
SYDE2 CROCCP3 WASHC2EP NPC1L1 FER1L5 RP11-465B22.3 BEST4 SNIP1 SPATA1 RBMY2NP CROCCP2 WASHC2FP RP11-353N4.5 ERCC4 NSUN4 SRP54-AS1 ZNF691 FAAHP1 GPATCH3 C1orf52 HAO2 RP11-274B21.13 AKR1D1 ANKRD13C-DT SMIM12
A1BG VDAC1P8 FGF9 DMBX1 KAZN SLC6A17 ANKRD20A17P INSL5 NBPF12 BP-2171C21.2 LRRC7 RP11-848G14.2 CFL1P6 CKS1BP7 CYP4Z2P AK4P1 AC130709.1 ZNF684 NCMAP ANKRD20A3P PLA2G5 SNX18P12 TMEM132B RP5-944M2.4 ATE1OSP
TAL1 TFAP2E ACTG1P4 CHCHD2P6 ZMYM4 RSPO1 LGALS13 MDS2 RP11-529H20.3 POLR3GL OPRD1 RP4-635E18.9 FAM76A HMGN2P27 LURAP1 RP11-403I13.4 SLC1A7 HAVCR1 GPR65 HDIP1 TBX15 SVIL2P OSCP1 CADM3 PODNL1
MORN1 TNFSF14 MTCO1P12 AC005154.7 MECR CORT CLCNKA KDM4A PPIE CFAP57 HFM1 CCDC170 OR7E126P AC016582.2 PFN1P6 MALRD1 RPS15AP10 EFCAB7 AK5 AC108938.5 FAM167B RP5-1052I5.2 SMIM35 WWOX C1QTNF12

Transcription factor: ZNF596 (zinc finger protein 596)
